# co-SMAD binding

Organism: Homo sapiens
Source: Harmonizome dataset GO Molecular Function Annotations 2025
Set type: molecular function
Association: gene-molecular function associations from curated gene annotations
Measurement: association by literature curation

Interacting selectively and non-covalently with a common mediator SMAD signaling protein. (Gene Ontology, GO_0070410)

Genes (10):
CITED1, FOXH1, GATA4, SMAD1, SMAD2, SMAD3, SMAD6, TRIM33, USP9X, USP9Y

Link: http://amigo.geneontology.org/amigo/term/GO:0070410
